# H3K79me2 fibroblast of dermis hg19

Organism: Homo sapiens
Source: Enrichr library ENCODE Histone Modifications 2015
Set type: genes marked by a histone modification in a cell type, from ChIP-seq
Resource: http://genome.ucsc.edu/ENCODE/downloads.html

Genes (2000):
AKIP1 RPP25L BAP1 PLSCR1 PRTFDC1 ATG16L2 PVR NMRAL1 LOC100190939 GTF3C1 ZNF613 PRXL2A EOLA2 TIMM23 ZNF417 DACT3 SNORA70 PRPF38A GSTO2 SPACA6 ZNF487 LOC285540 PABPN1 FAM161B ANKMY1
UQCRH DELE1 NBPF15 RETSAT LYSMD1 CROCCP3 ECT2 TOPBP1 RAB3D WDR59 OXNAD1 LIMA1 DMAP1 TTLL1 KDELR1 VPS33A CRTC1 SLC38A12 TRMT13 SNORD45B RGCC LOC219347 POLR2J4 PIH1D1 EAPP
MIR125A BCAS3 ALDH3A2 DNAH3 TRMT10B C1RL ABT1 MDH2 GPR3 LOC100302650 GOLPH3L NPRL2 ZNF425 TMEM147 NSL1 MCCC2 ARSA ZNF229 CCDC167 XRCC1 PPP2R5C SNORD114-10 STON2 PSENEN LOC100506844
PKN1 BAG1 LRFN3 L3MBTL2 TBC1D8B SNORD100 MIR4482 GK5 SCLY ZMYND12 ZNF568 DTX3L FAAP100 APBA3 SMIM8 HSPA4L ATG9A CCL2 IL21R ZNF77 RSPH3 YPEL3 VPS45 GPR75 TTC28
ZNF764 LOC100507564 TCTN1 CBR3 ZNF221 TTC23 TMEM208 ZNF699 LOC646851 LAMTOR4 MXD1 DOLK ST20-AS1 LOC100128398 TOMM40L ATP1A1-AS1 ZNF345 COX17 LRWD1 SNX32 SETD3 AKR1E2 KCTD4 SAMD9L TMT1A
LGALS8-AS1 HSPB2 PARP6 HECW2 POLDIP2 TRIAP1 SNF8 MIR92A1 DYNC2I2 ISOC2 PTGR2 SNORD35B ESM1 ACTR5 PPIL6 TRIM55 LOC100133091 DHX37 IRAK2 CCDC83 FRAS1 FAM111B QTRT1 SIRT2 FDX2
LOC144438 SCARNA9L EOLA1 DDX5 ZSCAN29 LOC150197 TAF6L RPS26P11 RAD1 SNHG11 MIR3944 LOC646762 KIF16B BLTP2 ZFP90 TRMT112 FHIP2B PRKAA2 TIMM8B XRCC2 MYO18A FERRY3 USP28 BANF1 GNPTAB
AHI1 PACSIN3 ABCC10 C1QBP BTD LARS2 CLPTM1L CLK2 CHTF18 TUBA4B LOC100507466 ITGB8 RNF113A DHCR7 ATAD3A MIR4774 BRF2 APOL1 SNHG7 MCM10 NUCLEOLIN MIR18A TMEM128 TXNL4B PRXL2C
MIR550B2 CISH TMEM67 MIR130B MIR3609 PRPF31 CTPS2 SNORD88A CPSF4 FBXL6 APOBEC3D HSPBAP1 GMEB2 COMMD7 ERAL1 TOE1 DPY30 SNORA44 USP40 SPEF2 CSKMT CLHC1 RPS27A SNORA61 BTN2A2
SETD4 H2AC7 DPRXP4 PRR13 EGR1 PPP2R5B STEAP1 TMEM234 CD68 DNAL1 PRPSAP2 RNF216P1 CENATAC MRPS31 LSMEM1 ZNF790 SLC38A6 TRIM5 HSBP1L1 RNF123 DUS2 UROD DTD2 DNAJB11 MRPL50
CFAP69 LOC678655 TBCE GPR75-ASB3 LLPH KAT14 CA12 PSMB8 SLC26A11 COA3 TMEM94 LOC100272228 TRPV2 CNNM4 MMP19 LOC728978 HAX1 MRI1 HEMK2 PIGK MRPL9 TMEM86A GIN1 CFAP210 PIMREG
MRNIP MRPL54 SIRT5 H1-10 ZNF665 MIR99AHG COA7 GOLGA3 P3H1 CCPG1 IL13RA2 ZNF566 GON7 GOLGA1 MCRS1 SNORD50A INO80E SCAP SMIM26 NEK10 TNFSF12 CEP72 MAGOH BLOC1S5 KCTD18
CZIB ANKZF1 MIR26B UFC1 TMEM88 SHPK HOXA6 PPIL2 IFT70B GLI4 CCS ANKRD49 RPA2 NKIRAS1 GCC2 ZKSCAN5 PRR19 SPRED3 EPM2AIP1 SDHAP1 STX8 LOC728743 PHB2 MIR1-2 NIT2
HINFP CHAF1B GCDH TYMS NTHL1 LOC284440 ADO VIPAS39 RFX3 LYSMD4 BCAT2 DDX19B MPHOSPH10 APOBEC3G RECQL UXT SLC49A3 BHLHE41 SLC49A4 THOC6 MPST GNG3 MTMR14 PIERCE2 PYROXD2
CFAP299 LOC202781 ZNF225 COG5 ORC1 SHARPIN SNORA70D SPATA20 SLC25A4 DENND6B RNF135 SMARCD1 BPNT1 DROSHA EIF6 ANXA1 DNAJC2 GM2A BECN1 ORMDL1 ZNF615 CENPH ARHGAP1 RFX5 ACADS
POLD4 ITSN2 SNORD58B ZNF527 SPRYD3 RBM42 IFI35 IMP4 LOC144486 MIR550B1 LOC100507462 TUT1 C18ORF21 ACP7 MTX3 ZNF189 CXCL1 PRELID2 LOC100130950 TTI2 FBRS SNORA50C RBM48 PHC1 MIRLET7E
LCMT2 SMUG1 FAHD1 HIGD2A TRMT5 COPZ2 DPH2 ABCE1 DNAJC27 ZNF254 LOC642361 POLR1H GTF3C6 MIR4745 ZNF510 MIR19A SNORD77 HSD3B7 EBP LOC100130872 FBLIM1 PDCD2L IGIP CHST14 MVD
COL6A1 ZNF266 MLLT10P1 HMOX2 BTF3L4 ZNF274 PSMC3IP ENTPD5 ARGFXP2 MORN2 MAP3K11 BORCS8-MEF2B ZNF20 ME3 SERPINB2 ROCK1P1 MTIF2 LYRM2 TIGD7 ZBED8L MIR3154 ACAD8 GAA COMMD9 HSD17B4
DPH6 LOC147804 DESI1 SNHG20 SNORD105 ZNF493 MIR1343 CEP57 ZDHHC24 ARMCX4 ZNF283 CHKB ALG1 MVP TSC2 ZNF584 ZNF268 ZNF684 SLC17A5 ZNF230 LDAH CCDC124 ELK1 ZFP3 LOC100131733
COPS7A MAN2B2 IK PCOTH LOC100506714 TEFM SNRNP25 CLCN2 BEND3 BRMS1 ZNF606 MMAB NLE1 SNORD44 SUOX CAMTA2 TGFB1 DNTTIP1 LOC100293516 TWNK ELMOD3 ALG9 RNF5P1 ATP5ME PSMC4
SLC25A5 LOC150776 SLC14A1 ATP5MC1 SNORA71E ZNF559-ZNF177 ST6GALNAC6 BNIP1 NDUFAF3 ZNF786 KMT5C CDK5RAP3 CFAP298 ZNF234 LOC91450 DTYMK FLVCR1 HNRNPK RFTN2 NOP53 LOC148189 CASC3 LOC100859930 QSOX2 PA2G4P4
ZFP1 FANCI PRKAB1 TPCN1 PSPC1 MIR19B1 MRPL11 FBXL13 SLC27A4 PSMA5 C1orf50 GXYLT2 COG1 POLG2 LZIC LDLRAD3 SERPINE1 RAD51AP1 BLVRB TAF9B ZNF32 NARS2 ZNF579 GCSH FBXL9P
COX14 UNKL CD320 SNORD76 LOC100131496 SDHAF4 COA4 LOC100507331 IRAK1BP1 SEPT5-GP1BB HACD1 SLC12A9 SLC39A9 GNRH1 SNORA19 FIBP PIGM PRKCSH B4GALT2 ALKBH2 NOL9 ZNF226 SNORA14A ZNF845 GPRASP1
FAM3A CENPK RECQL4 PLEKHG2 CYB561A3 PEX1 ANAPC2 CPS1 GLMN CARD8-AS1 SUMF1 UBFD1 ZNF625 TUBG2 MIR658 SNORA17A CSTPP1 C8orf48 SNORD114-21 PLPPR2 INSR CEP78 LOC100288069 PEPD GPC6
SLC35G1 KLHL12 PLEKHA4 DHX57 ARHGAP19 MGC16703 ZNF14 PLPP6 ARHGAP42 PLGRKT UBIAD1 PSMG3-AS1 UNC50 ZNF2 TBC1D32 ZFAND2B ZNF709 AAMP GPAT3 NUP43 ENOX2 MIS18A KCTD13 GCNA YIF1B
PUS1 TRIM23 CNPY4 SLC39A3 GNAS-AS1 TRIM46 SEC23B BBOF1 FSAF1 RERE LIAS PRIM1 LOC81691 LOC284385 FBXL8 RNASEH2A SNORD102 WFDC3 SNORD75 CYB5A MAN2C1 FAM193A RPLP2 ZNF836 IFT122
RBBP9 UBXN8 POLR1C HTR7P1 RPL23AP7 CCAR2 UTP20 PRMT9 TUSC2 DNASE1L1 YY2 MLKL DIS3L DSN1 SNORD88C PABIR3 BTBD6 GINS3 FPGT SNORA26 GMDS MIEN1 NSUN5 RABAC1 SNORA80B
TRADD RIC8A TSPAN31 MFSD8 RAB3IL1 MIR2276 SNORA2B MRPL21 NUP50 NDUFV3 RFXANK NR2F1 TP53TG1 MIR199B ZNF526 ZNF181 SLC66A3 PSTPIP2 SLC52A2 LOC100289561 MIR3177 CFLAR-AS1 IQCC F10 HSPB2-C11orf52
GGT7 MIR191 FAM174A PRORP ANAPC1 MED23 ERCC4 CHMP5 SPOUT1 BTN3A2 ANKRD30BL ATG4D PHOSPHO2-KLHL23 GABPB2 MRPL43 MTRES1 SEC61B TK1 CIDECP1 SNORA33 ALDOA DCLRE1A MBLAC1 UBL5 KCNC4
PEX12 SNORA13 TMEM219 TMA7 MT2A PSMB10 FTH1 ZNF761 PCED1A ZNF546 CUEDC2 TICAM2 ZNF823 TTC5 DPH3 PHETA2 EFL1 SCAMP3 CEP41 HDLBP HEBP1 THAP5 LOC100128252 XPO5 DXO
TMC7 KRABD4 ZNF169 DDX60L SEPTIN2 HROB ABHD18 LANCL1 PER1 KIAA1614 SNORA16A IMPA1 CHMP4A VCF2 H6PD DNAJB9 TFIP11 RPS28 ZNF783 CCNE2 GRK2 ACY1 SEC14L1 MED20 CYB561D2
BORCS8 NDUFS7 SPG11 TIPIN ZNF593 RFLNB PHKA2 TEKT4P2 PITHD1 LTA4H LRRIQ3 EIF2B4 MCRIP2 SCP2 PIGB HNRNPUL1 DPH5 IMPACT SNORD48 C1R ARMC2 ZNF814 PRKRIP1 MIR548J ZNF782
TPR TUBB2A QNG1 LOC729678 HELZ2 MRPS15 ZNF827 PRXL2B NDUFAF8 GRAMD1B RPS21 MRPL49 GEMIN2 MIR330 EIF3I ENTPD3-AS1 PTCD3 MTMR4 FSBP CFAP119 DCTN6 NDUFAF1 ASB8 MGC72080 ZNF37BP
FYCO1 ARMC1 CRYZ CETN3 STEEP1 MIR3655 PCGF6 ZNF426 H3C4 TMED4 PAFAH1B3 MRPL10 SNORD25 SIPA1 KLHL26 SSNA1 SNORD139 MIR1908 ZNF777 MRPS12 GEMIN6 ODF2 SNAPC5 IDS ZNF100
RBIS PMS2P5 TMEM107 LRRC46 MZT2B KCTD5 TVP23B MPV17L2 TATDN3 EDF1 TEPSIN MT1E BUD23 SNORA28 LOC100133445 INTS15 NAP1L5 TRIM21 GNPAT TAPBPL PARPBP TOR1AIP2 AP4E1 HARS2 COX15
ZNF428 ZNF529 C11ORF48 COA5 ZNF701 SMC6 SNORD59B LOC100506385 DYNC2LI1 ADAT1 SLC35B1 LOC441242 LOC100506713 NADSYN1 RFT1 NUDT12 RING1 ZC3HC1 NAA80 TMEM216 NUP42 RPS6KB2 GSTCD PLCXD1 ADCY4
ZNF585B NUP188 NSMCE1 RNASEH1-DT MIR425 C6orf147 MIR4269 POLR3K SNORA71A POLR2J3 ZNF432 RPUSD3 UTP14A FAHD2A AGFG2 EMC3 FECH TTF1 ZNF35 SNORA10 UTP18 SLC44A1 NLGN1 COX5B OPHN1
TIMM9 FAM218A VMA22 CLBA1 BBS9 ANKRD34A SERP2 HMSD AACS MIR3687 R3HDM4 TPGS1 POM121 RBAK-RBAKDN FOXD2 ADD3 ZNF420 PSMD10 LIAT1 MAP3K13 MPG NDUFV1 ACP2 SLC25A5-AS1 SCARNA16
H2BC5 MRPS18C DCAF12 GEMIN5 WDR24 MIDN MIR550A1 ZSCAN22 SAR1B ZNF671 PPCS MIR3188 ZNF155 DNAAF5 MAP2K7 ATOSB MINDY1 RABL2A MLH1 CARD10 ZNF70 HERC2 RPL9 PLEKHM1P1 TEDC2
ARMH1 LOC100129148 UNC45A ZMAT5 MICAL1 C2CD2L COMMD4 PEX10 TMEM237 ZNF567 POLR1E IPMK MRPL58 PXMP4 ZNF717 ZNF382 AOC2 SNORA27 INTS5 ZNF252P-AS1 LEKR1 LOC100130890 CROT TACO1 SGSH
PRECSIT UQCR10 SNORD28 ELOF1 TRAPPC2B ZNF501 RUSF1 PTGS2 ZSCAN23 AMDHD2 DNAJC9-AS1 NEK2 DPP3 TTC38 WDR18 MBD4 LOC100506963 TTLL3 DEXI LOC100506874 TM9SF1 NUDT18 PDK3 MIR4519 UTP6
TMCO4 PTPDC1 FAU APOBEC3C EIF3K SNORA48 TUFT1 LINC00685 EBLN3P SLC25A12 PIK3IP1 TMEM141 TMEM53 POLH EEF1DP3 SNORA7B MIR4646 SLC25A39 MIR497HG MRPL47 MRE11 RMND5B ZNF850 MICU2 FBXO4
RRP36 SNORA3A ALKBH4 RBM8A ZNF589 ZNF75A ROM1 S100A5 PIM3 TP53INP2 TCEAL9 DGCR6L MITD1 CCDC138 EPHB4 TMEM70 SNX17 IFITM3 SUPT4H1 SMIM10L2B DUS1L TSFM MIR589 NDUFA3 PRUNE1
LOC339874 TMEM214 MCM9 ASCC2 FAM222B SUPT7L RBMX2 RNF103-CHMP3 ZSCAN9 MIGA2 JOSD2 USE1 LOC100506469 PDAP1 STAG3L2 CCDC25 PBX4 ZNF875 KIAA0513 ZNF561 DAZAP2 INPP5B LOC645166 GATB RHNO1
ATXN7L3 BRME1 ZNF502 DTD1 VIT ZNF132 TMEM62 ZNF619 MIR1277 RABGGTA ARL2-SNX15 PODNL1 RTL8B C1orf74 GMEB1 THAP7 PPIE ZC3H8 TNS2 RBKS HEBP2 GLMP PPP1R13L EMG1 ZNHIT3
SLC25A19 CCDC51 XAF1 CKB IER5L MRPS23 PSG1 LOC652276 SLC43A1 GALC CCDC71 TMEM14A TRMT2B TMEM42 AP4B1 H2BC9 ZDHHC12 SNORA64 TM7SF3 TIRAP SMPD1 SLC35F2 NOL12 MTOR GEN1
AARS2 PPM1M ZNF573 DBR1 IL11RA HCFC1R1 MIR301B LOC100505622 UTP15 NDUFS8 LOC284801 LOC100306951 LRFN4 NDUFA2 SDHC SIRT6 ALDH16A1 MIPOL1 INPP5E THAP7-AS1 RRAS NTPCR TRAPPC4 MDP1 MRPL15
SIRT3 ATP8B2 GDAP2 C1orf56 ZNF528 CHCHD5 ZWILCH OSGEPL1 BABAM2 LOC729603 TAF8 LOC100506068 KBTBD7 ARHGEF28 POM121C PGM2 HEMK1 LACC1 PODN CACNB3 LIN37 ZNF547 LOC100144603 PLCB1 TYW3
MAP7D1 C12orf56 ATG10 NCBP3 CLEC11A SNORD93 MRPL12 METAP1D ATF6B ASAP3 GTF3C3 GATAD1 PSG2 CUTC ZNF778 SLC25A10 NOP9 SLC25A21 NEMP2 TMEM184C DNAJC30 RPUSD1 NR2C2AP APBB3 ERCC3
DENND2B ERGIC3 LIPT1 METTL2A MIR604 ING4 SDHD TUSC1 APH1B DHRS4 NDUFB5 SASS6 ZNF223 ZNF239 SLC10A7 TOMM22 MED18 MEGF8 MIR1292 SNORA15 RUNX1 RBM45 UBTF FRG1BP NAT14
CDKN2AIP METTL15 IQCK SPIN3 TXNDC12 MTFR2 DCTPP1 CDC23 SLC38A9 MIR1301 RFC2 FLOT2 EBPL PSME3 LRRC41 OS9 PSG4 TNFAIP1 R3HCC1 HNRNPA2B1 MGMT WHAMMP3 SCRN2 IFI27L2 WBP2
MPI APLF ECH1 NQO2 MRPS17 MTHFD2L LPCAT3 SNORD21 ZNF300 ENGASE SCUBE3 ERCC2 AMZ2 PAN2 CTNS OGFOD2 AHI1-DT KDM2B SETMAR C19orf47 MAGOHB SNORD65 CEP95 NDUFA1 RPAP1
DHX38 MIR618 PLEKHG4 PMPCA DRC4 HELQ URM1 RCE1 ZDHHC18 CBY1 HMG20B TXNRD1 TMEM138 PLXNB3 HIF1AN CAPN10 KIAA1958 BRIX1 TNFSF12-TNFSF13 ALG8 CUX1 LOC401431 FIRRM TTC9C IL17RC
BOLA3-DT MRPL19 ZNF726 RXYLT1 HARS1 MIR3155B KRTCAP2 GPR137 MIR3190 IFT172 HOXB4 CXCL2 BEX3 PER3 ATG4A MIR99B CCDC8 DCDC1 BLOC1S5-TXNDC5 BBS5 MIR20A SCAMP4 MIR644A ARMCX6 IFTAP
TUBGCP6 THADA UQCRQ ARV1 MIR22 HMGB1 METTL27 CA5B KLHL27 AUNIP SOD3 SNORA6 MRPL16 PLIN3 PHB1 BOLA3 EDEM2 SPC25 MIRLET7G BRWD1-AS1 LOC541471 DHODH TUBA1B CCDC121 NABP2
COA8 NUDT22 CHKB-CPT1B DPY19L3 TRAPPC13 S100A6 BRAP RPS27 BAD CPOX ZNF569 LARGE1 TTC13 TYK2 PHACTR4 MKNK1 PLSCR3 GDF15 SAXO2 LOC642236 WDPCP CIBAR1-DT KLHDC4 C12orf43 SNORA57
TRPT1 RUSC1 RPS25 MRPL30 SMPD4 DENND4B FKBP1AP1 C20orf144 DHTKD1 FERMT3 ZSCAN32 SNHG32 ALKBH6 S100PBP CRYAB BPHL SNORD110 VMA12 ANGPTL4 DOP1B ARHGAP19-SLIT1 ENKD1 PILRB H3C8 SENP2
SNAI3-AS1 RHBDD1 LOC100652768 MYBBP1A EIF1AD OSCP1 ATP23 HSPA1L NBR2 GGCT ZSWIM4 PUS10 SNORD58A SLC4A2 PRMT6 CCDC87 CUL9 ANKRD54 ADAM15 TMEM200B AFG1L CIBAR1 HTRA2 IPO13 EFCAB6
PEX39 POU2F2 ARL2 ERH MIR564 AVEN WRAP73 BYSL POLRMT PRDX2 HAGH ZNF329 PPARA POLE4 LYSET NES FKTN PDSS2 MIR4273 ALAD IFT20 FAAP20 AMBRA1 SEMA5A POP4
SLC30A6 UBE3D MIR152 FLRT3 GPKOW NDUFB7 MIR3136 PPP2R3C MIR663A LOC100129845 SLC35G6 BBS1 ZFP28 SMAGP C19orf25 PRELID3A KLF2 ESF1 DBT ATG2B ZNF524 RSPO4 GATC LRRC37B OSTM1
ATE1 DALRD3 ZNF37A UGGT2 IGFBP4 NDUFAF5 SH2B1 PLOD1 FES RPL23AP64 ZSCAN12 SRM UBR7 LOC100505806 HNRNPA1L2 RPL15 NMNAT1 NPFF ATP5MJ C20orf96 FLJ30679 CLEC2A LOC645513 LENG1 CEP162
DCTN5 CTSA BAG5 TOMM6 NEURL2 HYI MIR130A TAF6 THOC1 ZNF594 AHSA1 TMSB4X CLN3 IRX5 ITPA SNORD104 ATP9A IGFBP6 GPAM XAB2 CCNK BET1L TBL3 LOC727710 GPRASP3
ZNF222 SNORD82 STXBP4 ZNF678 FOXM1 SNORA23 C2orf68 MIR663B MSRB1 MCRIP1 NRSN2 ZKSCAN4 VEGFB PIGX MOAP1 RPL23A BCKDHA KSR1 COG7 COX6A1 C5orf22 CIMIP6 LOC401397 ANKRD42 NFKBIZ
ZIK1 IRF3 BSCL2 POLR3GL CLPB POGLUT1 PRDX5 ZNF461 CPQ DDX59 DHRS7B ARMC10 TNFRSF14 TRMT6 LOC284009 SLC35E3 YJU2 CREBL2 MIR4658 SCNM1 SHMT1 SNAPIN PLEKHM3 RAPGEF2 SNORA69
LETM2 FAM220A MCEE DNAJC27-AS1 NFKBIB PLD3 MTMR9LP COX6B1 LOC100379224 MIR3191 ZNF837 HACL1 ZFAT TIMCC LOC728752 KRT10-AS1 EARS2 SCARNA20 ALG2 RAB27A PHF7 KICS2 RBM24 CRIP2 MOGS
CCR10 MIR3155A AP5B1 C3orf18 TIGD2 PMS2P4 MPV17 PKMYT1 MYL6B ZNF519 SLC25A16 SP140L WBP1 AUP1 ATRIP ZNRF3 RNF20 MYD88 DBF4B BCL2L12 CNTD1 ERI2 STEAP2 DLAT MIR17
TUFM QARS GSTM2 H4C16 YIPF3 IGHMBP2 HSD52 SPICE1 MTHFSD DNAJC24 LOC653513 PDCD2 COA6 GLYCTK SNORD27 S100A4 TRNAU1AP ADAT3 RBM5-AS1 PARS2 TRIM61 RABEP2 ZCCHC4 KIF3B POLR3E
UBALD1 MGAT4B PNPT1 UQCC3 PALB2 TTF2 RIT1 SNX11 DNAJC9 SNORA2A ARMC7 DDX28 LOC554206 ZNF625-ZNF20 INTS12 FIS1 FAM50A IFITM1 LAMTOR2 NUDT16 METTL18 EML3 TSGA10 AGO1 ANGPTL2
BCAS2 TBXA2R LGALS3BP TTC33 RGS2 SIRPA LIPA ACAD10 KCNQ5 DCLRE1B PYGL NFKBIA EPM2A CCDC32 CD274 KCTD11 PNPO UQCRC2 HDDC3 TOP1MT ZNF252P SNORD1C GOLT1B NR1H3 ARHGEF1
GOT1 LOC100630923 HEXIM1 SLC4A1AP MIER3 CABYR B4GALT7 PCDH10 SNORD114-9 SNORD32A CSTF2 CTDSP1 HSD17B10 XRCC6 ZDHHC1 C1RL-AS1 PYCR3 SNORA36A RAD9A ZNF680 MTRF1 S100G MIR4284 FBXL19 ZNF486
MIR3656 WDHD1 ASCC1 NOC4L OR4D5 AARSD1 SLC8B1 RRP7BP TCP11L2 KATNB1 POLR2H IRF2BPL MED1 WASHC3 EIF1 BCAS4 COQ5 MRPS21 GPX7 CCDC43 KIAA0586 PARP9 CDKL3 FADS1 PGM2L1
RAET1E TLNRD1 SNORA11B ATG2A PYM1 GRIA1 SNRPB2 MDH1 MAPK8 SNORD33 ZNF470 ZNF358 SELENON VPS11 B9D2 CDK2AP1 METTL2B DUS4L INPP5K NXNL2 ACOT2 ZNF398 ZNF839 TNFRSF12A UBA7
GMIP SIDT2 RUNDC1 THOC5 MED24 YARS1 CLP1 BRCA1 ADRA1D THBS3 ADAMTS10 DUSP28 FLJ21408 SEH1L MOCS1 CHMP2A SP9 MIR3679 MIR1915 ZNF799 MAP4K2 MTX1 MIR550A2 MAPKAPK3 FBXL18
NAT9 LINC00467 PSMG3 C19orf12 LMAN2L ANAPC10 EEF1AKMT3 POLR1A WDR19 SECISBP2 VPS25 DMAC1 STYXL1 ZSWIM1 SCO2 KIF18A ST20-MTHFS FN3KRP RBAK ZNF174 MRPL4 DDX51 XRN2 KCTD21 SLC25A42
KHDC1 CEP83 CAD TMEM8B CCNJ MBTD1 FPGT-TNNI3K ASMT POLR2F SPON2 ID1 APBA1 PRKACB SNORD46 PEX26 COX11 LOC100130581 SNORD26 H1-10-AS1 ABHD6 NAXE IDH3B TRAIP TNFAIP8 SYF2
RMI1 NPHP1 THYN1 IFT81 VAMP2 H4C12 COPG1 DNAJC4 CC2D1A MRPL41 HIRIP3 PEMT MVK PMAIP1 C22orf23 MIR3189 RNASEH1 DYNLT2 MYL12B NKAP IFT27 BBLN TMEM101 BABAM1 HYAL3
POMZP3 DZIP3 RPAP2 GUSBP11 WRAP53 SOCS4 EIF3G TECPR1 DYNLT3 CPPED1 MAF1 CASS4 ANGPTL3 WDR3 USB1 YRDC PTCD1 DHX34 LYRM7 USP35 TMEM192 PJA1 UBE2Q1 METTL25 ZNF552
PMS1 LZTR1 TFPT MIR4657 WDR70 MIR3146 ERMARD ZNF324 BSDC1 TYW1 ZNF570 ZNF768 SMIM29 ZBTB48 NGDN FCHSD1 POLB FKBP3 NUBP1 ORC4 SNORD15B PNKD TRPM4 ALG14 MIR4741
SMIM20 PRDM2 NHLRC1 STARD5 TOR1A LOC100499489 LOC257396 RARS1 NDUFA7 P2RX6 MICAL2 MIR637 PYROXD1 MAPDA LOC100134868 MTRFR FANCA CYB5R1 CIART ANKRA2 IDNK ZNF17 KMT2D IFT56 MIR1248
PDP2 MCM6 KATNIP ANKRD9 SLC7A5P1 LDOC1 PHOSPHO2 ZNF677 KRI1 POLR2K FDXR MREG ATP7A ALG10B ARRB1 ZNF747 HECTD3 RPL4 IFT22 FZD4 TMEM250 GRWD1 RABEPK TIPE1 SLC35D4
